Organism: Caenorhabditis elegans
Source: WormEnrichr library GO Cellular Component AutoRIF Predicted zscore
Set type: genes predicted for the term from their co-expression with genes already linked to it

Genes (200):
abts-3, aex-3, aexr-3, amt-3, arcp-1, B0198.3, bug-1, C03H5.6, C29H12.6, cab-1, camt-1, cdka-1, cest-19, cfi-1, cha-1, ckr-2, clh-2, cpna-5, cpx-2, ctbp-1, daf-37, daf-5, dgk-1, dgk-3, dgk-5,
DH11.5, dkf-2, dmsr-8, dnbp-1, dop-2, dop-5, dyn-1, eat-4, eat-6, egl-10, egl-2, egl-21, egl-4, egl-8, F10E7.9, F19C6.3, F20D6.8, F21D12.3, F28C1.3, F28E10.1, F32B5.7, F54C8.6, F54C9.7, F54G2.1, flp-1,
fmil-1, frm-3, frm-8, gar-1, gar-2, gbb-1, gbb-2, glb-25, glc-3, glt-4, gpa-7, gpb-1, gpcp-1, grk-2, H10E21.5, H11E01.3, hda-4, hif-1, ida-1, ilcr-1, inx-1, jac-1, jip-1, jnk-1, K05F1.6,
K09F5.6, kcc-2, kcnl-1, kcnl-3, kin-1, kin-2, klp-4, kvs-3, lev-10, lfi-1, lgc-39, lgc-56, lin-14, lin-59, M03C11.1, madd-4, marc-5, max-1, mca-3, mfsd-6, mgl-2, mgl-3, mig-39, mpz-1, nca-2,
ncs-2, ncx-4, nep-11, nep-21, nhr-1, nhr-6, nkb-1, nlp-14, nlr-1, npr-10, nrsn-1, nrx-1, nsf-1, nssp-70, olrn-1, pde-1, pde-3, pde-4, pdfr-1, pghm-1, pitp-1, pkc-1, plc-1, pll-1, plx-2,
prhg-1, ptl-1, ptp-3, qui-1, R04E5.8, rab-3, rbc-1, rbf-1, rgs-6, rhgf-1, rig-3, rimb-1, rpm-1, rpy-1, sad-1, sbt-1, seb-3, sipa-1, slo-1, sma-9, spc-1, srsy-2, sul-2, syd-1, syg-1,
T04C9.1, T28D6.5, tag-180, tax-6, tba-5, tbc-16, tbc-8, tom-1, tpa-1, trk-1, trp-2, tub-2, twk-2, tyra-3, ubc-17, unc-1, unc-10, unc-103, unc-104, unc-11, unc-13, unc-14, unc-16, unc-18, unc-2,
unc-25, unc-32, unc-33, unc-36, unc-41, unc-44, unc-51, unc-53, unc-64, unc-7, unc-70, unc-73, unc-79, unc-80, unc-9, W05H12.1, wdfy-3, Y43F8C.3, Y54G2A.26, Y64G10A.7, zag-1, zfh-2, zfp-1, ZK721.3, zoo-1

Set: clathrin adaptor complex (GO:0030131)
